# initiation-specific glycolipid 1,6-alpha-mannosyltransferase activity

Organism: Nakaseomyces glabratus CBS 138
Source: Gene Ontology annotations
Aspect: molecular function
Evidence codes: IEA electronic annotation

Catalysis of the transfer of an alpha-D-mannosyl residue from GDP-mannose to Man(8)GlcNAc or Man(9)GlcNAc via an alpha-(1->6)-D-mannosyl-D-mannose linkage to form Man(9)GlcNAc or Man(10)GlcNAc, respectively. This is the first step specific to the biosynthesis of the outer chain of yeast mannoproteins.

Genes annotated directly (1):
- OCH1 (initiation-specific alpha-1,6-mannosyltransferase): enables, IEA

Identifier: GO:0033164
Synonyms: glycolipid 6-alpha-mannosyltransferase activity
Parent terms: is a alpha-1,6-mannosyltransferase activity
